BCL6B (BCL6B transcription repressor)
Homo sapiens, ChEA3 tissue library, urinary

Content: genes co-expressed with the factor in samples of this tissue

Co-expressed genes (300):
CD93, ADGRL4, MYCT1, CDH5, ROBO4, RHOJ, KDR, ECSCR, ICAM2, PECAM1, DIPK2B, ARHGEF15, FGF16, PLXND1, PEAR1, PGF, CLEC14A, S1PR1, ITGA5, HHEX, GRAP, TNFSF18, CSGALNACT1, PRR29, FAM43A,
APLN, AFAP1L1, MFNG, FAM124B, ACVRL1, PTP4A2P2, ESAM, PCDH12, CEACAM21, LYVE1, SOX7, HSPG2, DYSF, CALCRL, MCAM, GNG11, ANKRD1, GRK5, PALM2AKAP2, DLL4, TIE1, ECE1, TNFRSF10C, ENG, CLEC1A,
JAM3, RASIP1, SHE, HYAL2, GIMAP8, EDN1, GIMAP1-GIMAP5, LUZP6, FKBP1A, CD34, SH2D3C, FLI1, ESM1, F2R, EGFL7, RGS4, ADAMTS18, RP11-432I13.5, HHIP, SRPX, GIMAP6, CUBNP2, ANGPT2, PREX1, BMP6,
IL6STP1, PIGY, SEC14L1, MMP1, SH2B3, CCDC188, SEMA6B, PALMD, CYTL1, TSPAN18, AC073621.2, STEAP1B, LAMA4, RGS3, RPS4XP4, CAV1, PXDN, PDE2A, SULF2, LRRC70, TMEM255B, APOLD1, EXOC3L1, ANKRD30BP3, FAM78A,
RPS6KA2, CDK17, NRP2, DOCK4, MSN, GNAI2, GASK1B, SNAI1, GPR4, CAPN11, THBS1, SLC35E4, MYLK2, HTR1B, RP11-693N9.2, TSPAN11, GJA4, LRRC32, CLDN5, TXNDC5, ARHGAP31, TRAM2, FGD5, ARRB1, NOTCH4,
TRIML1, GIMAP4, SOX30, EEF1A1P13, PCDHGA12, SHROOM4, FMNL3, CALHM4, SPRY4, HECW2, SERPINE1, MSMP, CCN2, TM6SF1, CAVIN3, SYNJ2, PTX3, TP53I11, FLT1, SWAP70, NUAK1, CNRIP1, ADCY4, NES, ZNF366,
RASA3, LTBP2, CASP12, VAMP5, TNFSF4, BMX, PPM1F, MTND4LP5, CAVIN2, GNGT2, PARVB, PALD1, PRSS23, GLCE, PDGFB, FLT4, VASH1, STAB1, ALPK3, JAK1, CLEC12B, TRPV2, RALA, TGFBR2, ZNF521,
ABI3, RFX8, GDPD5, ARAP3, RP13-401N8.3, EHD4, ACE, ANXA2P2, CFAP161, BST1, DOCK6, CHST1, ITPRIP, LYL1, VWF, ATG4A, CETP, HLX, EHD2, COL4A1, OR1L8, F2RL2, ARHGEF7, PKIG, PMP22,
PLOD1, RP11-432I13.6, UACA, TEK, AC255361.1, TIPE3, OR5AK4P, TAL1, ERG, N4BP3, CD99, VAT1, CD59, PSAT1P3, MAP4K4, FES, ARHGAP17, MARCHF3, TMEM88, TSPAN15, RP11-170N16.1, GRAPL, RAPGEF5, PROCR, ADGRF5,
PSPHP1, DOCK9, PTPRE, MMRN2, NMT2, FRMD4A, NRROS, SDR42E1P1, HBEGF, ANKRD33, EFEMP1, THSD1, P4HA3, RP11-318K12.3, JCAD, MCTP1, CARD8, RP11-298A10.1, CYP2AC1P, CCNYL1, CCL2, KCTD10, TRAV8-5, PARVA, RALB,
UBTD1, SMAD1, HMOX1, ARSJ, CRIM1, GALNT6, PLEKHO2, CAVIN1, RPL7P18, NECAP2, IFNA20P, SEMA3G, ADAMTSL1, MTATP6P2, FERMT3, LRRC8C, H1-8, LATS2, CDK2AP1, FBXL7, MAP3K3, SH3BGRL3, LIMS1, HSPD1P16, LUZP1,
TCF15, RFTN1, KLHL4, ADAM15, GNA14, SCHIP1, ANXA2P3, RPL35P2, MARCHF4, RP11-146F11.2, PDIA5, LDB2, TRBJ2-2P, SERPINB9, PRCP, PPP1R16B, CEACAMP3, RP4-576H24.4, KLHDC8B, CPNE2, PAPSS2, RP11-208G20.2, OR5AO1P, VWFP1, CALHM5
